intracellular ferritin complex (GO:0008043)
Homo sapiens, miEAA, GO Annotations indirect mature

microRNAs (24):
hsa-miR-1252-5p hsa-miR-133a-3p hsa-miR-16-5p hsa-miR-17-5p hsa-miR-26b-5p hsa-miR-3133 hsa-miR-3606-3p hsa-miR-4496 hsa-miR-4511 hsa-miR-4790-3p hsa-miR-513a-3p hsa-miR-513c-3p hsa-miR-548ag hsa-miR-548ai hsa-miR-548ba hsa-miR-548m hsa-miR-551b-5p hsa-miR-5579-5p hsa-miR-570-5p hsa-miR-6126 hsa-miR-651-3p hsa-miR-6771-3p hsa-miR-6864-5p hsa-miR-941
